Erg (ETS transcription factor)
Mus musculus, TFLink, small-scale evidence

Targets (11):
- Cdh5 (cadherin 5): chromatin immunoprecipitation assay, inferred by curator [GTRD, TRED, TRRUST]; PMID 17202159, 29087512, 19359602, 27924024
- Col11a2 (collagen, type XI, alpha 2): chromatin immunoprecipitation assay, inferred by curator [GTRD, TRED]; PMID 27924024, 17202159
- Erg (ETS transcription factor): inferred by curator [TRRUST]; PMID 29087512, 21536859
- Icam2 (intercellular adhesion molecule 2): chromatin immunoprecipitation assay, inferred by curator [GTRD, TRRUST]; PMID 29087512, 19359602, 27924024
- Kcnh2 (potassium voltage-gated channel, subfamily H (eag-related), member 2): inferred by curator [TRRUST]; PMID 29087512, 21536859
- Lyl1 (lymphoblastomic leukemia 1): chromatin immunoprecipitation assay, inferred by curator [GTRD, TRRUST]; PMID 29087512, 27924024, 17053063
- Setdb1 (SET domain, bifurcated 1): chromatin immunoprecipitation assay, inferred by curator [GTRD, TRED]; PMID 27924024, 17202159
- Snai1 (snail family zinc finger 1): chromatin immunoprecipitation assay, inferred by curator [GTRD, TRRUST]; PMID 22932696, 29087512, 27924024
- Snai2 (snail family zinc finger 2): chromatin immunoprecipitation assay, inferred by curator [GTRD, TRRUST]; PMID 22932696, 29087512, 27924024
- Vim (vimentin): chromatin immunoprecipitation assay, inferred by curator [GTRD, TRED, TRRUST]; PMID 17202159, 8895512, 29087512, 27924024
- Vwf (Von Willebrand factor): inferred by curator [TRED, TRRUST]; PMID 17202159, 29087512, 19359602
